Gene set: USP3-AS1
Species: Homo sapiens
Database: Enrichr library lncHUB lncRNA Co-Expression
Set type: genes whose expression correlates most with the named gene across public RNA-seq samples
Resource: https://amp.pharm.mssm.edu/lnchub/

Genes (100):
ABHD18, AGO3, AGO4, ANKAR, ANKRD61, APAF1, ARID2, ARIH1, ARL17A, ARL17B, ATAD2B, ATAD5, ATXN3, BTBD18, C11orf65, C5orf63, CCNL1, CEP152, CEP295, CLEC12A, DCLRE1C, DENND4A, DOCK5, DTWD1, EBLN2,
ELF2, EVI2B, FAM111A, FOXP1, GCNT7, GDAP2, HELB, HERC4, ICE2, INO80D, LCOR, LRRC37A, LRRC37A2, MBNL1, MEMO1, MIS18BP1, MYSM1, N4BP2L2, NAA16, NAIP, NKTR, NPIPB5, NPIPB6, NPIPB8, NPIPB9,
NUDT13, NUTM2G, OCLM, PAN3, PHIP, PIAS1, POU5F2, PRDM10, PUS7L, RBM41, RC3H1, REL, SHPRH, SMG1, SPDYE1, SPDYE16, SPDYE2, SPDYE2B, SPDYE5, SPDYE6, SPG11, SREK1, SUMO4, TAS2R20, TAS2R30,
TAS2R46, TET2, TMPPE, TNRC6B, TSSK4, TYW5, USF3, USP15, USP3, USP45, VPS13C, ZMYM6, ZNF207, ZNF280D, ZNF460, ZNF518A, ZNF562, ZNF586, ZNF66, ZNF700, ZNF782, ZNF800, ZNF808, ZNF816-ZNF321P, ZNF852
